NR4A1 (nuclear receptor subfamily 4 group A member 1) (part 1 of 3)
Homo sapiens, TFLink, small- and large-scale evidence

Targets (7963):
MTX1, DPY19L4, PISD, AKR1A1, RPL36A, SLC67A1, GSE1, XIAP, TOLLIP, HJURP, TOPBP1, DHRS13, ARL4D, NDUFB3, SERPINB1, SPIDR, HHEX, GPSM3, RANGRF, NANOS3, CD53, CCDC6, EIF3B, PTK2, RAD52,
INO80C, FNDC3B, ZNF394, ACTG1, ABCF2, GPR141, SCAMP2, CENPH, MAML1, DGUOK, HARS2, FBRSL1, DAPK1, GNB4, PTGES3L, ATPSCKMT, C15orf40, DHX34, WDR36, SPA17, RNFT1, ALYREF, HK1, PRG2, CHCHD1,
PGBD4, HNRNPUL2, ZNF622, TMEM17, CIC, SUPT3H, AMDHD2, SQSTM1, RNF4, BNC2, LACTB2, RND2, BOP1, HMGN4, CGAS, LDHB, HMGN1, ABI2, TRIM26, PIM3, NSMAF, NDUFV2, ASB6, CDKL1, CSK,
SMARCAD1, CCDC71, RBM47, DLD, METTL1, TECPR2, CDPF1, PDE6A, PGRMC2, C1orf174, USP34, CLDN12, DERL2, SERPINA1, MAN2A1, LTB4R, C11orf98, INPPL1, KIAA1217, COA1, HAUS4, DGKQ, INPP5D, RYK, ZNF644,
ZNF140, RNF150, TJP3, HEATR3, FAM162A, HSPBP1, RTN4R, ARPC3, ESAM, PRDX4, SMIM15, KMT2E, TLE3, ADAMTS6, RPS2, CNOT11, STAT1, AFG3L2, TSGA13, GTPBP6, UBE4B, NR3C1, ARL5C, RHOC, LRRC47,
PHAF1, PIWIL2, PIH1D1, RTTN, LARP7, STING1, SLX9, CHMP2A, CAMTA2, NAT14, GDPD1, RIF1, DONSON, ALG3, CFAP107, POLR2H, EWSR1, NUDT1, RGS20, CCDC88C, ALS2CL, STX16-NPEPL1, MAPRE2, CACNB2, TUBGCP6,
ZNF839, HSPA1L, CAD, EMC8, BTG1, NAB2, NGDN, PCIF1, C6orf62, LYRM1, UNC45A, COPS7A, MFAP1, HDAC2, LRP12, NLRP12, ORC2, XPO5, UBXN4, BPGM, DBN1, PRKRA, SPATA17, PRKCE, DGCR8,
YJU2B, COG5, GEMIN6, SPOCD1, FAM229B, NQO1, TIMM10, TLE1, HEXB, PGAP2, ELAPOR1, CHURC1-FNTB, DNAAF19, DOHH, KIF2C, CREB3L2, ANGEL1, ANK2, FTL, CHST4, FBXO4, PTBP1, H2AC20, ZNF846, CD180,
RAI14, PHF12, TSSK4, USP5, RAB8A, DHRS1, C5orf22, RINT1, FBXW7, SYNJ2BP, ZCCHC7, PPP2CB, CCNT1, TPH2, IL17RA, BIN2, PABIR1, CMTR1, HDAC6, PRSS16, MMEL1, FADD, CRAMP1, RUNX1T1, ALDOC,
CANX, SCAMP4, PJA2, VPS35L, YME1L1, LRRC63, EFNA5, IPMK, TIPE1, PTMA, TRAPPC6A, C12orf43, ZNF76, ANKRD54, PICK1, BCL7B, SH2D6, ZFP91-CNTF, TRIM28, PSTPIP1, CDKN3, TMEM258, PPP4R3A, LRRC57, MILR1,
SNTG2, ARB2A, TECR, GALNT12, UBP1, C2orf76, AHI1, PPP2R3C, ERVFRD-1, CNOT6L, CCDC85A, SAMD11, SIRT6, VPS4A, CCDC157, KYAT1, CEP76, VPS36, KPTN, PRIM1, TTF2, SCRN2, ALG10, PHRF1, HMGN3,
CDV3, CYB561D2, SLC38A9, CYFIP1, LIMK1, POLR3A, CMTM1, PPME1, DAPK3, NRN1, EIF4EBP3, C5orf24, SLC36A4, DCTN1, EDC3, TENT5A, ARAP3, ERI1, PPP1R12A, PCSK1, DCAF15, ELOVL2, TFPI, RPL18A, GYS1,
CCT3, UNG, ZNHIT3, STRIP2, ENDOG, CFAP20DC, SEC61B, S100A6, TM4SF4, RFC5, CYBC1, RTF2, PPFIA3, NDUFB1, PARP10, MYH11, CHST15, PEBP1, SPINT2, PIGZ, CDHR3, NKD1, PANK3, C11orf24, TRAPPC10,
SEC14L5, SLC2A8, MGAT2, FKBP3, BANF1, ACTA2, SINHCAF, ANTKMT, DIABLO, ZMYM4, STX6, CHMP1B, EIF5B, KIF11, CDIPT, CEP85L, C2CD3, CCDC112, PNO1, PSEN1, USP3, FHL1, PIK3R4, CRY2, VRTN,
EXOSC10, SHARPIN, R3HCC1, CTNNB1, NUTM1, RETSAT, LZIC, MAPK6, ZC3H8, DDI2, MRPL46, DOLK, AKR1D1, CENPF, SP5, ENPP2, ARF6, TRIM41, FTO, CDK20, NT5DC1, MYO9B, SKIL, SVIL, ANXA2,
VAC14, EXOSC3, TMX3, DDX20, COPG1, DNAJC28, CEP135, SCARB2, FBP1, DUSP13B, IMPG1, NOP10, ACAD11, MED14, PTPRZ1, PPIA, CAV1, MED16, GLO1, MEF2A, TNFSF14, NUSAP1, ABHD17B, AGK, GZF1,
SERINC5, CFAP61, ELOB, JMJD7, SERPINE1, NADK, SLC1A7, SERPINB9, PRMT1, SH2D2A, G3BP1, MECOM, NKAIN4, GLYCTK, GLRX5, TLR1, PPWD1, GNS, CCN3, PSCA, PPIC, RECQL5, IER2, EEF1AKMT2, SPATS2L,
PKN1, RPL35A, GPR107, RC3H2, DLX1, MYO5B, MTARC2, KRT80, TPCN2, PSORS1C1, CCL24, ZSWIM3, RHBDF1, PLCB1, RNF168, ATP5PF, MLST8, RALGPS2, KMT5B, RPS6KB2, WDR55, ROR2, TTC7A, CC2D1B, PHF14,
PUM2, BTBD3, NDUFA7, ING4, ASB7, SH2D3C, HERC3, PKIB, SUGT1, ITGA6, MRPS23, SIRT2, PIGO, ZKSCAN8, SOX12, RBSN, RPL36A-HNRNPH2, ATP23, BMP2K, AGO1, PRPF40B, MALRD1, DOCK8, PRKCSH, TSPAN12,
ZBED5, TMBIM4, HSP90AA1, HDAC11, YWHAH, PPM1A, PKM, KALRN, SRBD1, MYO1G, ACTR3B, SPRY1, PIK3C2B, HSD3B2, IGF1, LYRM9, PBK, ELP6, ABCB9, MND1, POLR2J2, ZCCHC24, RPS15A, DAZL, RTL10,
KANK4, NUDT14, DOP1B, CHCHD5, STK35, B3GALT4, COA5, MYL4, GSTK1, MED8, TOR4A, ZKSCAN3, CERS3, TLE4, BCL11B, PEAK3, BCCIP, RASGRP2, BTD, CEP250, PRDX6, HSBP1, TDRD3, C1D, AK2,
TIAL1, KDM5B, BRWD3, DIP2C, STAT5A, UBE2S, TIMM44, SYT11, PYM1, KPNA4, MPHOSPH9, ELP3, PET100, DCTN4, ZC3H7A, SELENOK, SCAF1, ITGA4, ZNF587, SEMA4A, ABCB7, EIF3E, TPP2, EPB41L5, ADAM17,
MRO, ADD3, SLC25A25, CHAMP1, KLHL28, NGEF, MPDU1, ACP2, PCDH8, GDF5, DENND4A, RPL22, CHTF8, ARSF, UXT, CDS2, DAZAP2, RPS10-NUDT3, CSDE1, INO80B, FFAR3, ATP6V1E1, SNX4, IFTAP, EEF1AKMT4,
NR1H2, TMEM59, CCDC69, ZSWIM4, TKFC, LMAN2, CLN5, POLR2B, RAMP2, CTBP1, ANXA6, SMG7, MEPCE, MAP3K20, MARCHF9, TRIM21, DEFB121, DEPDC4, COQ3, ORC4, METTL8, VEZT, SPG21, DNAI7, CLN3,
ITPR1, USP1, IRAG2, THOC2, TIMM23B, TSNAX, MEGF9, RPL7A, MAPT, SYNGR4, RFK, WDR91, UBA1, YOD1, MIGA2, CAV2, DCAF13, BEGAIN, KNTC1, TMPRSS11F, SLC25A4, UTP14A, TRIM4, CENPK, FBXO28,
ZNF608, EME2, RWDD4, NIPAL1, ZNF25, CUL5, PPP1R10, PRICKLE4, NMRAL1, FGF5, DNAJC5, AHSA1, MYEOV, UBOX5, ARSG, RRAGC, LSM4, FSD2, PFDN2, SKIC8, RPL4, PLK3, SENP5, CHURC1, ING1,
PSMC5, BAIAP2, KLHL12, PIGX, RRP8, CHCHD2, RUSC1, PKP3, MT1X, NCSTN, YWHAG, TRIM58, UBE2Z, AKAP19, E2F3, AGBL3, FAT4, F8, EIF2AK3, MTHFD2, TRIM63, MARCHF5, SRRM1, MOV10L1, ZNF264,
BTBD8, KTI12, MPZL2, NAP1L4, NSMCE4A, TAF12, GRIK4, RPL9, PC, FIP1L1, RGS5, ZCWPW1, INO80, TULP3, CCND3, CSTF1, CR1L, ATG4B, MXD3, BCAR3, MDM2, TSHZ1, NPNT, EVC2, MOK,
SCAMP5, BTNL8, CCT2, PAXIP1, RASSF7, PRUNE2, ZFYVE28, CRTAP, GATB, MCRIP2, MAP2K3, ST3GAL1, ANKZF1, COG3, MED29, SLC38A7, RPL23A, KPNB1, PRORP, ATAD3A, CORO6, AREL1, RAB3A, LLPH, THOC5,
MMP19, MEF2D, TXNL4A, GCLM, NELFE, ROBO3, BRD3OS, DEF6, PDE6D, MYO10, ABHD2, EFHC1, DUS4L, ARHGAP22, MAP3K7, TSLIG3B, NUP93, PCSK6, GVQW3, CFDP1, ARHGAP26, ZNF696, UTP4, UBQLN1, RSBN1L,
COG2, P2RX4, ZNF234, USP37, CSNK2A1, ABCA3, ZNF224, ASDURF, WWC2, ZBTB3, RPS14, FOXRED1, C2orf69, HMG20B, KIF21A, NEDD4, PER2, CHAT, GPN1, CENPU, SETD9, SETD4, WDR5, COL13A1, VWDE,
IL10RA, XKR9, NPM1, OPA1, SHOC1, FKBPL, NRXN1, FAM174C, FKBP7, CDKN1C, NDUFV1, CD72, ETFRF1, IRF2BPL, DAAM1, TFAP2A, TBC1D32, ZNF7, CLEC16A, FBXW9, EIF4G3, LSG1, IFT70A, ZNF444, RAB3IL1,
FEZ2, ADAM9, KBTBD12, C10orf90, SREBF2, DNAJC13, PPP5C, CASS4, TTF1, PRDM2, PPIL3, NR2F2, POLR2E, PIGP, IPO11, EMSY, ITGB2, TBCCD1, HAGH, CLASP2, DYM, ONECUT2, RNMT, CHMP4A, PTS,
SBSN, IFT38, STK4, NIP7, KDM1A, FANCD2, LHPP, CD300LF, DDX51, NPAT, ELK3, ACHE, KIF23, SRPK2, ZSCAN32, FBXL6, SMC5, CCDC88B, HARS1, NT5C, SLC60A1, LAD1, FUOM, CCDC125, PHTF2,
GMFG, H2BC12, SUMO1, RALB, FMNL1, SACM1L, EI24, POLR3B, CNOT2, ARMC2, LONRF1, DENND6B, PLEKHH1, ZNF263, TBCD, HNRNPA3, PIN1, TRAP1, TOMM22, ASB2, CUL3, TRMT2A, SLC25A26, TBX15, FBXL13,
ITPKB, MDN1, UBN2, SUMO3, LHFPL5, ZNF473, TMEM33, H2BC9, MAP1LC3B2, ZBTB40, DYNC2H1, MKRN2, USP14, TRBV27, COQ4, CPNE8, COX16, NCF4, HDDC3, BABAM2, ITSN1, GCC2, VAV1, KRTAP13-2, CCDC171,
USP47, PLEKHG4, ADAP2, FLRT2, TSEN2, EFCAB7, JSRP1, DPY30, SGK1, GALK2, FAHD1, ACOT2, STK32C, MARCO, TMEM101, COIL, OSR2, ERI2, VMA22, STMP1, WDR4, ARF1, FCSK, MANSC1, ALG5,
MTERF3, YTHDF2, BTBD19, ZNF426, IPO4, USP32, ZNF408, NBAS, HSD11B1L, DMTF1, RNF214, HS3ST5, ARFGAP2, PEX10, SYCE2, PHB2, GFY, ERBB3, LTBP3, ICAM1, UGDH, ZNF207, CCDC77, SNX27, LRRFIP2,
HNRNPF, BUB3, C1orf122, SF3B1, SMAD6, C3orf86P, DNAJC19, SUSD1, CAMK2N1, RBCK1, HEATR5A, PPARD, NEK8, FLI1, STK25, NEDD8, NOP53, HMGXB3, DNAJC27, HOXD3, ELMO2, DDIT4, GTF3C4, CSTPP1, THAP1,
KMT2C, RAD18, GGCT, BAG6, DDX59, RBM6, GOLPH3L, C16orf95, CHMP7, RNFT2, DKK1, PRKD2, MUS81, UCHL5, GNAI3, DESI1, ACAN, TCF25, PCM1, NDUFAF7, CNEP1R1, CMBL, LAS1L, CLDN15, TCEA1,
FERMT3, SUMF1, RPL17, TIMM29, EPB41, CYP2C8, SLC8B1, HAUS6, ARHGAP9, KMO, PRAME, FAM151B, CDC20, TRMT1, NSUN7, SRP14, MFSD11, ATP6V1F, INPP4A, PARP9, RLF, TM7SF3, SETD1A, PGLS, MATCAP2,
NME2, HEXA, TAF2, KLF5, CCR6, CD22, ANTXR1, TM9SF1, TICRR, MDC1, SMAD1, SFXN3, ITGB1BP2, WDR35, ITGA3, CACNB4, ZFYVE27, VPS28, SCARB1, BCL9L, CNKSR3, DDX6, SSBP1, PLAAT4, CELF2,
VEPH1, CRMP1, FAM120B, DZANK1, USP54, PCYOX1, ERMARD, STRADB, PER1, METTL21A, CD300LB, LIG4, MYBPHL, BMF, SDCCAG8, RAB27A, KATNA1, LRRC71, BID, RMND1, TMEM150A, ANKHD1-EIF4EBP3, RPS3A, FXN, MROH1,
MRPL42, UBE2G2, HSPD1, DNAI4, SEC23IP, BBS4, RPS28, CCDC9, RAB11B, DROSHA, MED6, SLX4, ALKBH4, KDM5C, DMWD, FKBP1A, MORN2, GCAT, ZDHHC5, KDM1B, EPHA3, ZNF653, MSH3, ZC3H7B, ROCK1,
AMBN, ERO1B, CDKL3, PMS1, RSAD2, LSM6, ABCB8, GAS7, ADAMTSL4, RPLP1, RAC2, ITGAE, ZNF133, FADS2, ZNF638, LBX2, PANK1, TBC1D22B, UQCC2, ANAPC15, OTX1, KDM7A, NIPSNAP3A, GOLPH3, KCNN4,
DGKG, BRCA2, GTF2H4, RLN3, PRXL2B, TXLNB, PRMT9, FBXO41, MRPS18B, ACTR1A, KCNAB1, SPAG9, HENMT1, HNRNPA2B1, THAP10, MRPL35, C9orf72, MAIP1, LINC03040, CCT7, PHF5A, EPB41L2, CD37, SMAD3, RPS12,
BAG3, CBX1, FOXJ3, MOB1B, TAGLN2, SUDS3, HNRNPH1, CLK1, KICS2, RCAN3, BRWD1, GHDC, TLR6, NEDD4L, PLXNB2, PAOX, EEIG2, ANKRD17, ABCC3, C11orf71, NME3, ARFIP2, MCAT, MRPL22, DNAJA4,
FAN1, RHOT1, COPA, GTF2F2, SLC24A1, AIRIM, TMEM167A, IL2RG, ZNF14, USP43, BST2, TAX1BP1, MNS1, RAB18, RACK1, RPF1, ANK1, VSIG10, METAP2, PALM, BACH1, HLTF, NFE2L1, IRS2, ZBED3,
MRPL53, SLC35G1, CTNND1, SLC12A8, B4GALT4, SCAF11, UBA52, C8orf33, IFT172, TAL1, UVSSA, LRR1, EMC1, PDE7A, NGLY1, HDDC2, HFM1, SRSF9, TIA1, DENND3, ATR, NECTIN2, CDK6, MSL2, ZNF579,
ANKS3, MSH4, ADAM10, CFAP418, CFAP20, ZNF564, SDC3, P4HA3, SLC35B1, DCXR, RPL27, CFAP251, C4orf33, MEAF6, CKLF-CMTM1, MSN, PRDM1, KRTCAP3, SFXN4, NDUFC2, SRP68, GET4, SNRNP48, NUDT6, TEX36,
DHRS9, SCYL2, CTBP2, ZSCAN23, LRCH1, RASGEF1C, SLC16A1, NEURL4, CCDC106, LSM11, CTR9, UBE2W, ADGRB2, RRN3, SCNM1, TRIP12, MAPKAPK2, CARM1, DYRK3, DDX55, RRAS, ADGRB3, DTWD2, DHDDS, EIF2B5,
ADAM15, NFAT5, CCDC97, LCP1, TSLIG3C, TKT, EIF1AD, ARHGAP4, ZNF18, FAU, RXRA, UBALD1, ZNF226, ENPP3, OTUD6B, VPS18, GLUD1, ZGLP1, BUD13, TRAV12-2, ZNF790, MVK, ZFYVE1, OSM, LRRC14,
GTF2IRD1, RPS27A, EGLN2, ABHD3, ZXDC, MYG1, BMP1, RHBDD3, ZFP62, SNIP1, LAMTOR1, PRR11, ANKRD12, CAPZA1, TZMP1, CDC23, SP2, GLIPR1L1, KLHDC2, C2orf15, CTNNA1, CHST11, CYREN, GAN, ZFP36L2,
RXRB, EYS, INSIG1, HPS1, GEM, SORBS2, RPS6KA5, SMTN, PCDH1, NDUFAF5, CABIN1, HSPE1, RPS6, MATN2, NUS1, TAF5, EDEM1, SP3, NSUN2, ELF2, SPRED2, DMAC2, CLPB, SUGCT, MESD,
BRIP1, ZDHHC4, OCIAD2, RSRC1, MTBP, ABRAXAS2, BAG4, H2AC4, OCLN, NUBP1, NOL12, TMEM200A, THEM4, STARD4, TMEM167B, CFAP69, DFFA, NCAPD3, ISCA1, HERC5, REST, GGPS1, TSACC, GPRC5A, ARHGEF9,
PSD3, ARAF, CEP78, TGS1, ZBTB35, SH3BP5L, USP33, CDKAL1, BAZ1B, FSCN3, RAD23A, ZNF821, KCTD9, ZFPL1, MRPL12, C18orf54, C1orf52, METTL5, MTCH2, CHAF1A, PCGF5, KCTD4, CTDSPL, TXN2, SPACDR,
FANCL, SHF, IQGAP2, ZFYVE19, FIZ1, CRTC2, STAT3, TRAPPC14, YY1AP1, NCAPH2, TPMT, ATF3, ICE2, DOLPP1, FANCE, RNF149, ACSF3, STX4, ADAMTS8, FAAH, COX7A2L, SERBP1, LSM8, FAM168A, GGA1,
C1orf232, FOXN3, FAM222B, RNASEH2B, OAT, GTF2E2, SMIM30, ZNF184, PEX14, NCOA6, CDKN2C, NUFIP2, CFAP206, PRR14L, TMEM179B, C3orf80, MAGOH, AGMAT, IL4I1, WBP1, TRIP10, RABL3, MBTD1, ENOPH1, TMEM183A,
GSAP, LRRC58, TRIM66, UMAD1, DELE1, ASMTL, FRG1, TIMP1, PGAP3, CACUL1, MDM4, RTN4IP1, ERCC2, STRN, TP53BP1, UXS1, MRPL1, INTS10, MIPEP, NOP16, ZBTB4, STEEP1, EIF4A2, APBA3, UBA6,
HABP4, SSH2, HIGD2B, ATP6V0A2, SLC39A9, KAT6A, ZNF23, CYB5D2, CDK11B, PHF6, CTC1, NHLRC3, ARHGAP12, PRPF19, TAF7, SYS1, SIDT2, CCNK, KIF9, BROX, RPGRIP1L, KCTD14, ZNF17, EEF2, LRRC8B,
NCOA7, MRTFA, PPP1R15A, CHD8, MRPL24, THAP11, IFNGR1, SPPL3, MTERF1, MTOR, SH2B1, VWA1, PCNP, MCOLN1, WASL, IFT52, RPS7, GIMAP1-GIMAP5, LGALS1, ZNF668, RINL, TNFRSF14, SECISBP2L, TMEM273, NOL8,
GUF1, VKORC1, AHCYL1, SEC16A, PUM3, ADHFE1, MYO1C, CAP1, TMEM102, FAM89A, AGPAT5, HSPA4, PLEKHA7, MSRB2, DUSP3, GOT1, RPL5, C20orf203, NUP188, MRPL21, NR6A1, TBC1D19, MYO15B, PMPCB, CLHC1,
CCDC124, EIF3L, CFAP58, ANKRD50, BPI, MAF1, SYT17, ADGRG5, CCNYL1, LRRC46, GPN3, RHOT2, NDUFA12, ZNF397, POLR2K, ZNF575, IMMP1L, ATP6V0E2, MFNG, CWC27, ZNF213, MED27, LRCH4, BLM, RASSF5,
ARL8B, PSPH, DOK2, PIBF1, TOR1AIP1, SPATS2, TSPAN8, DNAJC14, H2BW1, TFIP11, PPP2R5C, KBTBD4, THAP6, UFSP2, PSMD12, BECN1, KANSL1, PPP6R1, C2orf68, DDX1, PDLIM7, GAPT, DNAJC7, KIAA2013, TRMT10A,
NAA20, TMEM209, SLC75A1, GUK1, NIPAL2, TMEM50B, HMGB1, MTHFS, MDGA1, PHF21A, ATP2B1, PHF19, METAP1, ZNF721, PLXND1, ING5, ENTR1, COQ9, CCNL1, MIB1, SAXO2, EIF1B, SAR1B, STRAP, ITGB3,
ABHD12, PAXBP1, CIAO3, UNK, PTPN22, INTS14, RBM45, SNRPB2, GHITM, TMEM116, USP16, TOP3A, UPP1, IFT56, SLC60A2, ADGRF5, LMNB2, EMC4, ST7, CEACAM21, ACTR1B, CALM1, COMMD2, SNAPC5, ARV1,
LRRC59, STYXL2, RPS10, SEC14L1, MAD2L1, PGGT1B, ZNF337, ZNF169, MAU2, PASK, PITPNM3, KIF18B, KLHDC10, C2orf42, NKX3-2, KLLN, CDH22, NUP62, BCL9, FMN1, AKNA, FKBP4, AFDN, CYRIB, LRRIQ3,
RPL30, MTHFSD, PRELID1, TRIM52, CFAP57, RPSA, TCP1, TBCC, RNF166, SP8, ANO6, CTSH, RPGR, HK3, PRPF38B, MTNAP1, STX10, POU6F1, ZNF740, CES2, HEBP1, SRRT, COMMD9, PNRC1, POLDIP3,
HMGB2, FAM161A, HNRNPK, RAB11A, SIRT1, NRL, NDUFS6, POLR2L, CD2BP2, MPHOSPH8, TREX2, SETD1B, AP1M2, TUBGCP3, MYLIP, MPV17L2, TRMT44, ADORA3, GLG1, SLCO4C1, TMEM126B, MRPS30, ZAR1L, MATR3, HUS1,
EZH1, ZNF862, C5orf15, MAD2L1BP, KRT15, FIBP, IRAK3, RFX1, EXOC1, GIPC2, UROD, YBX1, TMEM127, ZSWIM9, RAB5IF, ABI3, AP2B1, SNX12, PGAM5, TMEM164, SYT7, AKAP3, ZNF514, GNAT2, IL19,
BRIX1, SLC44A1, DHTKD1, DAP3, SPATA7, NCOA2, ILF2, PIK3AP1, SKP1, NXT2, RRS1, RAB37, NRBP1, TYW1B, ZC3H13, DOP1A, TUBA8, SRGAP1, TRAPPC4, NKIRAS1, FAM78A, SMARCB1, CNIH4, CCDC7, MYOM2,
DEDD2, TENT4A, VMP1, YIPF2, RAD21, NOM1, CEP57, PRPF4, GRAMD4, KDM5A, PSMD9, COX14, PPRC1, DOCK11, USP7, NUDCD3, ACOT7, ITIH6, CISD3, C2orf92, MPC2, EVL, ABHD18, MARCHF6, PTPDC1,
VTI1A, HOMER2, TOMM20L, ZDHHC13, EPRS1, JAGN1, BCL2L13, POLD3, ATP5MC3, PLCXD2, ZNF292, AIG1, ZNF354B, AMACR, SLA2, ZNF326, H1-5, ADPRM, TOB2, NAALADL2, KDM4C, RGS1, PRIMPOL, SERPINB8, WASHC2C,
ZNF580, TAF15, CCL26, ASB13, CHD2, ESRRG, CHEK1, LRRC45, DRC8, SPTAN1, SCLT1, SDHD, BIN3, BCL2A1, XRCC2, PTGS2, STOML2, RB1, UGP2, RPAP2, MRPL58, TMEM233, NT5C2, PSRC1, SLC25A24,
MOGAT3, SH3BGR, RPS6KA1, STARD10, ANKRD13D, TANK, MPPE1, TRIB2, TRAK2, NOP58, KRI1, GPX1, DLK1, CTDP1, RANBP6, MAML3, CACNB1, IL16, LTO1, CCNJ, ZNF562, ZNF185, SIRPB1, PGAP4, DUT,
LIPA, KDM8, CALCB, CHCT1, SAAL1, BRMS1L, HAO2, MTX2, RNF10, TSG101, LCLAT1, SHROOM3, DCK, HELZ, PPP6C, COL16A1, IFIH1, MED4, CCDC120, CDC16, PPAN, ZNF706, SAE1, UBE2Q2, CEPT1,
ANKS6, METTL22, TMEM123, ADAR, H2AC7, MFSD2A, PDSS1, SDHA, FASTKD2, SRGN, RNASEH2C, ATP5ME, TSPAN32, SYK, HAL, DGKE, CCDC68, ARL6IP6, POFUT1, DOC2A, RAB7A, ERLIN2, PAIP1, MRPS35, FAM32A,
FAM53A, AEBP2, CMC1, DHX58, ZNF497, ZNF410, CAND1, CNOT8, MCEE, NUP155, TAF1D, PGM2, AJUBA, TEF, TRADD, NLRX1, LRRC27, TNIP2, THAP4, CCL4L1, RAD51AP2, CITED2, WDR37, KDM2A, BEST1,
IYD, SNRNP25, PSMB5, OGFOD2, MYCBP2, TRIB1, SPG11, CCDC88A, ZFTRAF1, XRN2, RRAGA, HTR1A, LAPTM5, RPRD1B, CKS2, TMEM131, KRABD5, ALKBH8, PRKAG1, PPIL2, DLG4, RNF115, FER, WDR83OS, RNF11,
FEM1B, GPR137C, DYNC1I2, SYT8, ZNF92, PPEF1, SAMTOR, RRM2B, GTF2B, MRPL3, ALDH16A1, XPNPEP1, DNM2, PIGBOS1, GALNT10, ZNF581, RBM15B, R3HDM2, CSNK1G1, ROCK2, ZNF709, ZC3H10, HMOX1, TEN1, GMNN,
LRSAM1, NINJ2, AATF, SLC33A2, B4GALT1, RNF121, ADAT2, ZMIZ2, SNRPD2, GEMIN7, CUEDC1, FGF1, DDX46, HSPBAP1, TOP1MT, MYL5, IRF2, SRSF10, KIAA0825, FAF1, RAD17, GTPBP8, CLDN7, TRIM7, FAM117A,
JCAD, SPTA1, TMEM232, SCAND1, GMFB, PELI3, TMEM63A, DAD1, CUTC, RNF139, NFKBIZ, FERRY3, RUNDC1, LINC02961, YES1, RPL6, PRKACB, SVOP, CLIC4, TRMT6, RAB28, COX15, AK6, PML, PIP4K2C,
SLC35B4, TRAM1, BAALC, PYURF, GTF2H3, NOL4L, USP22, DHCR7, ZBED1, NIBAN2, YPEL1, LEMD3, ADK, NECAP2, MFSD6, ZNF587B, CD164, ST13, TCP11L2, CD48, TBX3, HNRNPR, CLINT1, PSMD7, IFT46,
PPP1R35, B3GALT6, VXN, TP53RK, MOV10, TMEM64, FBXO15, MYL12B, HCFC1, PPP1R12C, PRPF6, JARID2, DHX30, NUF2, TERF2IP, ZNF35, FAM133B, GNL3L, FBXL2, TMEM14B, COMMD4, RPL14, ZBTB37, ISG20, C1QB,
KCNH2, INTU, FLNB, RNF216, ARMC7, PPP1R7, SULT1B1, GSS, KLHL22, POLR1H, POP5, MNX1, STXBP1, TPI1, NCF2, DDX17, TMEM62, FSCN1, EHD3, PUS10, ANKRD33, GPA33, AFF1, SUPT4H1, INO80E,
EPHB4, VPS33B, FOSB, SEC63, PPTC7, MCFD2, NDUFS1, NCAPG2, SDHB, DRAP1, PCNX3, ALDH3A2, PTPN13, ABI3BP, PPP5D1P, WNT2B, SRSF11, HACD1, NEK2, STX11, ATXN7, SYNJ2BP-COX16, EEPD1, TPRG1, BLOC1S5,
TLK1, NDUFB5, NRIP1, GIN1, HDAC9, RCL1, ARFGEF2, CYTH4, YPEL5, RPS19BP1, RASL11A, SLC39A4, SAXO5, CSNK1G2, CWC22, ECE2, SNRPF, KIF15, ABI1, PTPRM, RD3, TM2D1, CREB5, ALKBH3, FZD1,
C8orf44, RAI1, CPT1C, LOC112694756, AZIN1, RUFY1, MAN2C1, NUDT13, GSTA4, TNNI2, PNRC2, SCFD2, ELK4, TPT1, SMIM12, RELL1, UBTF, SRSF4, NKTR, TTYH3, WARS1, PCNA, TNFRSF10D, DEAF1, XYLT2,
NKAPD1, ELAVL1, THUMPD1, P4HTM, ACAP3, NUP85, DPEP2, EBNA1BP2, PRMT5, SAP30BP, PSMC3IP, NFKBID, NONO, YBEY, WDR27, CFAP276, SOCS2, ARHGAP27, APPL2, STN1, ROPN1L, GCDH, DCDC2, EFNA3, ANKRD40,
LST1, NAPG, TRAPPC3, LPCAT3, E4F1, WHAMM, SHC4, USP15, SHLD3, PARL, IFI35, MAP1S, SH3KBP1, RPS5, MIB2, LZTFL1, UBE2H, RPL41, AKAP9, GTF2H1, TMED9, ELAC1, FAM8A1, ATP2A2, KRTCAP2,
CXXC1, ALG1, CRNKL1, H2BC21, RRP12, TREML1, TTC23L, RUNDC3B, EEF1E1, DHX40, TMX2, CLK3, RHEB, MEST, ATP6V1G2-DDX39B, CENPM, APOBEC3C, MCM3AP, KANSL2, PTPRC, ANAPC13, FBXL5, PIK3R2, RALGAPA1, DPYSL2,
NOX4, FMO5, PPM1D, PLAUR, SH3BGRL3, OCRL, AQR, LBR, ZFPM2, H1-3, DNAH14, RPS20, MARCHF3, KRT8, CLK2, CLECL1, VAMP1, PHKG2, ESPL1, EXOSC2, COASY, SZRD1, TRAPPC12, NAPRT, TTL,
TNPO3, EXOSC4, WDR1, RPL7, PRMT7, CALML4, CDK5RAP3, RNF44, REXO4, CATSPERG, BRME1, NF1, DHX36, AIP, SPRTN, KLC4, IWS1, ATF7IP2, BATF, MTF1, THEM6, TFE3, AKIRIN2, NME6, SPEF1,
MUL1, EIF5A, TMEM39A, SLC31A2, CSF1, TATDN1, TIPIN, UCHL3, ZNF136, ARHGAP25, LSM5, SLC22A4, ST3GAL3, BLOC1S4, PWWP3A, VAMP4, DCLRE1C, LRRC70, FBXO46, MAP3K5, ASRGL1, ADD1, GRIFIN, LYSMD3, ACOT13,
ODAD3, ARLN, ATP5MK, GAREM2, ELMOD2, NUCLEOLIN, NPHP1, WDFY4, TFEC, ZSCAN12, FBXL17, LIPT1, CTPS2, POLR3D, DNPEP, CLNS1A, GINS4, SEC22C, CD79B, PEX3, GCN1, FAAP100, WDR81, SEMA4D, LUC7L,
RBM7, KCNA6, C12orf60, AGPAT1, RPL13A, RSPH6A, NBEAL1, SIRT7, MEIKIN, POR, VDAC2, NFATC4, ANTXR2, EFNB2, BBS10, ATP6V1H, DDHD1, GK5, ZNF654, PRKCH, ALKBH1, TRIM31, C6orf89, TNFRSF1A, SNUPN,
ATF7IP, SAFB2, SNRNP70, PAX6, EEF1AKMT4-ECE2, CFLAR, HAS2, SASS6, USP36, CNIH1, MAPKBP1, SELPLG, PNP, JADE2, IDS, USP21, PTBP2, AGPS, STAT5B, RPLP0, KBTBD7, PSMA2, UQCR11, LAMTOR4, TMEM87B,
TANGO6, PNKD, SIN3A, EIF2B3, GCSH, TPCN1, AMN, ARL5B, PLK4, FAM219A, RMDN1, RB1CC1, COX20, EBAG9, RAD51C, DDX39A, KMT2A, NEMP1, ACVR1B, NFX1, TPRA1, B2M, CALM3, LARP1B, OGA,
LGALS8, CLTA, RPS13, SENP2, ASCC1, ZNF778, TCF7L2, RPL15, FAM227B, RNASEK-C17orf49, QRSL1, ERH, IVNS1ABP, TMEM106C, MYOF, SH2B2, CENPS-CORT, TBC1D9B, PSMC6, SAMSN1, DLEU7, SLC35E2A, ZC3H15, KIFC2, KITLG,
SMURF2, TONSL, SULF2, RAB3GAP2, SPTLC2, EIF4A1, NAA40, C18orf21, ANAPC7, KCMF1, COQ2, SNAP47, SPDL1, GFI1, MRPL49, CRKL, TGM5, SLC37A3, MAGEH1, SLC25A16, TOX4, CHRAC1, GLI1, DNA2, TRGV1,
CDK5RAP1, PTPN1, STARD3NL, ALOX5AP, SERPINI1, UBAP1, RNF207, VCP, TINF2, TBC1D22A, CDC45, C8orf82, STAT6, TMIGD3, YWHAQ, TBC1D20, SETMAR, DDX3Y, C19orf25, TTC23, YJU2, PLEC, TBC1D10B, DGKD, OXSR1,
MIA3, PIGT, PEX12, C19orf48P, GALNT4, AMOTL1, RBM19, ZNF689, NR2C1, DDB1, NSUN5, SNTG1, WBP4, MRPL38, MRPS16, FGFR1OP2, MTRFR, PCLO, RPS27L, MRPL55, COA7, SPAG4, CRLF3, BDNF, OSBPL3,
EPC1, TSSK6, TIGD4, NDUFA5, ETFBKMT, SLC35F5, HCFC1R1, LOC645967, PLCD3, PIERCE2, CAAP1, TCERG1, ALKBH5, FIGNL1, C11orf68, EEF1A1, FAM114A2, HIP1, EPHA1, NOD1, PARPBP, HM13, ZNF692, KAT6B, AMBRA1,
SNX8, ADARB2, ARHGEF2, ATP6V1D, ZNF569, RNASEK, APOBR, HELQ, LASP1, ENC1, TBC1D15, SWT1, SMG8, SNRNP35, RPEL1, PYROXD2, TYW5, KIAA1191, TRAPPC9, PLA2R1, ASPH, TCF24, IKBKE, FGFBP2, ELAVL3,
KLHL6, AP2A1, CENPBD1P, CREBBP, AP1M1, RNF111, HNMT, ZNF524, TNFRSF8, MITD1, CYCS, CAMK1D, KLHL41, NDUFC2-KCTD14, TNIK, PELI2, ZNF516, EML6, ARHGEF7, HMGN2, WRNIP1, COQ7, RBFOX2, PEX1, TRMT61B,
PCBD2, SERAC1, NPRL2, APBB2, OXSM, GSN, VIPR2, RNF220, RASL11B, RAB39A, TMEM253, PFKL, ERBB2, GIMAP6, PIK3IP1, ATG14, PFN4, ASPSCR1, SYNPO, MAPK1IP1L, IL1RAP, RAB3D, EHBP1L1, CCDC51, HPS5
